Organism: Homo sapiens
Source: Enrichr library OMIM Disease
Set type: genes associated with a disease
Resource: http://www.omim.org/downloads

Genes (13):
ADGRV1, BFIS1, BFIS4, FEB1, FEB10, FEB5, FEB6, FEB7, FEB9, GABRG2, HCN2, PRRT2, SCN1A

Set: convulsions
